Organism: Macaca mulatta
Source: Gene Ontology annotations
Aspect: biological process
Evidence codes: IBA biological aspect of ancestor

Genes annotated directly (1):
- GTF2H5 (general transcription factor IIH subunit 5): involved in, IBA

GO term: nucleotide-excision repair, preincision complex assembly
The aggregation, arrangement and bonding together of proteins on DNA to form the multiprotein complex involved in damage recognition, DNA helix unwinding, and endonucleolytic cleavage at the site of DNA damage. This assembly occurs before the phosphodiester backbone of the damaged strand is cleaved 3' and 5' of the site of DNA damage.
Identifier: GO:0006294
Synonyms: nucleotide-excision repair, preincision complex formation
Parent terms: is a protein-DNA complex assembly; part of nucleotide-excision repair
